GOCC_ACTIN_BASED_CELL_PROJECTION
Homo sapiens, MSigDB 2026.2.Hs, GO cellular component

actin-based cell projection

Exact source: GO:0098858

Members (268):
NLGN1, SCIN, PDZK1, FGF13, PPP1R9A, ANKRD24, ACTA1, EPS8L2, LPXN, NGDN, BIN2, IFT20, DCXR, MYO1D, VCAM1, CD302, ARF6, CD2AP, ABI1, PTPRQ, TPRN, RAPH1, IQGAP2, MTM1, PLEKHG6,
AMN, PTPRH, CFL1, DBNL, CD24, INPPL1, CDK5, RIPOR2, MYO3A, SCIMP, CLRN1, TMC1, CEACAM20, OSBPL3, NF2, TNS3, SH3GL1, SH3PXD2A, SPN, OSBPL2, PODXL, KPTN, PPP1R9B, ADGRA2, CDHR5,
PDZD7, PCDH15, CD44, WASH3P, SLC10A2, TRPV4, MYO5A, VASP, HLA-G, ARAP1, ARHGEF2, TBC1D10A, ESPNL, TJP1, FSCN3, IGF2BP1, MYO7B, ANGPT1, CRB1, ENAH, PDGFRA, DNM2, WWOX, SYTL1, SPATA13,
STARD10, MAP2, LY6G6D, GRXCR2, BAIAP2, MYO6, PHLDB2, MYO1B, FLII, AMN1, CTTN, FMN2, CDHR2, CUBN, EZR, FLNA, ABI2, MYO7A, TENM2, ANKS4B, ITGAV, ATP6V1B2, LCP1, FARP1, GPM6A,
UBE2K, ELMOD3, MYO1C, DAG1, SCN8A, DNALI1, RHOU, WDR1, SLC7A11, DYNC2I2, TM4SF19, TPM4, ESPN, HYAL2, MYO15A, S100P, CLIC5, SLC27A4, IZUMO1R, ACTN2, ANTXR1, SAMD14, CXADR, SLC7A8, PTPN12,
PDPN, SLC6A6, ENPP7, RDX, MORN4, CIB1, CALML4, AFAP1L1, MUC20, TGFB1, PIEZO1, PDGFA, TRIOBP, TMC2, ARL4C, EXOC4, ITGA3, SPEF1, PLEC, HOMER2, NOS1AP, PROM1, MYO1H, STRCP1, PIEZO2,
DPEP1, EPHA4, ERMN, MYO1F, AP2A1, CDC42, STRC, ABITRAM, DEF6, ATP8B1, ATP6V1B1, PALLD, SRC, TIAM2, FCHSD2, PKHD1L1, FSCN2, SLC26A2, DOCK4, USH2A, CDH23, MYO1E, UNC5C, GRXCR1, SVIL,
B4GALT1, ACP3, TUBB3, SH3PXD2B, FABP2, FGD4, PROM2, ADCY6, ARHGEF5, TWF1, FMR1, ABI3, LRRK2, TSPEAR, TTYH1, SHTN1, CLCA1, AOC3, NHERF1, ITGB1, PAFAH1B1, PJVK, MYO10, CLRN2, RAPGEF3,
VCL, SLC38A4, USH1C, CIB2, GAP43, ITGB3, ADGRV1, PALM, ATP6V1A, MPP1, RHOC, DOCK5, ACTC1, KIF9, FERMT3, DMD, AQP5, DYNC1H1, UBE2Q1, CBLIF, AMOTL2, CALB2, ICAM2, CALB1, CTNNB1,
EPS8, FZD3, VEZT, ERC1, VIL1, ACTA2, OTOP1, ASAP1, EPHB1, RUFY3, ACTG2, FCRL3, CEACAM1, MYO1A, SYNE2, APP, MYO3B, JAM3, CLIC4, MSN, LHFPL5, ADAM8, MYO1G, KITLG, HNRNPK,
TEK, SLC7A5, SLC4A7, MTTP, CA9, LOXHD1, FZD9, CDC14A, TWF2, FSCN1, PLS1, UTRN, WHRN, TBC1D10C, BBS2, STX4, CEACAM16, FOXA1
